Organism: Xenopus tropicalis
Source: Alliance of Genome Resources disease annotations
Evidence codes: IEA electronic annotation

Associated genes (1):
- mad1l1 (mitotic arrest deficient 1 like 1): implicated via orthology, IEA based on MAD1L1 (Hsa)

Disease: mosaic variegated aneuploidy syndrome 7 with inflammation and tumor predisposition
A mosaic variegated aneuploidy syndrome that is characterized by increased susceptibility to benign and malignant neoplasms beginning in early childhood that has material basis in compound heterozygous mutation in the MAD1L1 gene on chromosome 7p22.
Identifier: DOID:0060982
Synonyms: mosaic variegated aneuploidy syndrome 7; MVA7
Parent terms: is a mosaic variegated aneuploidy syndrome; is a Tumor Predisposition Syndrome
